# Eosinophil, Brain, Glioblastoma

Organism: Mus musculus
Source: CellMarker 2.0
Tissue: Brain
Condition: Glioblastoma

Marker genes (3):
- Itgam (integrin alpha M): experiment (PMID 32764562)
- Siglecf (sialic acid binding Ig-like lectin F): experiment (PMID 32764562)
- Ptprc (protein tyrosine phosphatase receptor type C): experiment (PMID 32764562)

Cell Ontology: CL:0000771
Papers: Immune phenotyping of diverse syngeneic murine brain tumors identifies immunologically distinct types. Nature communications 2020 (PMID 32764562)
